negative regulation of striated muscle cell apoptotic process
Mus musculus, miEAA, miRPathDB GO Biological process mature

microRNAs (3):
- mmu-miR-222-3p
- mmu-miR-1a-3p
- mmu-miR-206-3p
